Organism: Homo sapiens
Source: Enrichr library lncHUB lncRNA Co-Expression
Set type: genes whose expression correlates most with the named gene across public RNA-seq samples
Resource: https://amp.pharm.mssm.edu/lnchub/

Genes (100):
OR9Q1, OR6C65, SLC35G5, GOLGA8F, TRIM75, KCNJ14, TAAR5, SHOX, CST8, CACNA1A, GVQW3, TMC1, NCR1, SLC25A53, GOLGA6L2, DAND5, STPG2, NEK5, DEFB105A, FAM181B, MSANTD1, GOLGA8G, GSTT4, FAM187A, TEX54,
CD160, GALNTL5, OR5C1, RBMX2, SLC35G4, DEFB118, GLT6D1, OR2B3, OR5A1, EXD1, DAOA, DNAAF19, OR10K1, MIP, PCDHB1, CRB1, HEPACAM, CATSPER4, SPATA3, SPATA4, TMEM225, IL23R, GJD4, PPP5D1P, HEPN1,
DKKL1, SLC19A4P, PROP1, C10orf105, SLC35G3, OR2AT4, NTMT2, KIR3DX1, OR5W2, OR6S1, CYLC2, TMEM271, CTNND2, IL17D, KPNA5, GABRB1, CRX, MAGI2, RFX4, CRYGA, RFTN2, FEZ1, NFILZ, PSD2, CABP1,
TRIM64C, TEX51, RTP1, SEC14L3, DEPDC4, UBE3D, ZNF843, OR5AP2, DUSP19, DYNLT5, GOLGA6B, OR4K2, FAM221B, LYPD4, TSC22D4, PRSS37, GOLGA6A, CERS1, SKIDA1, C20orf203, GOLGA6C, ASB18, GOLGA6D, SPACDR, CBLL2

Gene set: LINC00459
